# antigen processing and presentation of endogenous peptide antigen via MHC class Ib

Organism: Sus scrofa
Source: Gene Ontology annotations
Aspect: biological process
Evidence codes: IBA biological aspect of ancestor

The process in which an antigen-presenting cell expresses a peptide antigen of endogenous origin on its cell surface in association with an MHC class Ib protein complex. The peptide is typically a fragment of a larger endogenous protein which has been degraded within the cell. Class Ib here refers to non-classical class I molecules, such as those of the HLA-E gene family.

Genes annotated directly: involved in, IBA (8):
- LOC100521998 (retinoic acid early transcript 1E-like)
- LOC106508817 (retinoic acid early transcript 1E-like)
- ULBP1 (UL16 binding protein 1)
- K7GLN3
- A0A286ZLI7
- A0A287A642
- A0A287B6K9
- AZGP1 (alpha-2-glycoprotein 1, zinc-binding)

Further genes annotated to more specific terms (1):
TAP2

Identifier: GO:0002476
Synonyms: endogenous peptide antigen processing and presentation via MHC class Ib
Parent terms: is a antigen processing and presentation of peptide antigen via MHC class Ib; is a antigen processing and presentation of endogenous peptide antigen
Child terms with annotated genes: antigen processing and presentation of endogenous peptide antigen via MHC class Ib via ER pathway (1)
